# distal arthrogryposis

Organism: Caenorhabditis elegans
Source: Alliance of Genome Resources disease annotations
Evidence codes: IEA electronic annotation

A muscle tissue disease characterized by congenital joint contractures of hand and feet.

Associated genes (21):
- nep-13 (NEPrilysin metallopeptidase family): implicated via orthology, IEA based on Ecel1 (Mmu)
- unc-27 (Troponin I 2): implicated via orthology, IEA based on Tnni2 (Mmu)
- nep-20 (NEPrilysin metallopeptidase family): implicated via orthology, IEA based on Ecel1 (Mmu)
- myo-3 (Myosin-3): implicated via orthology, IEA based on Mhc (Dme), smyhc1 (Dre)
- tni-3 (Troponin I 3): implicated via orthology, IEA based on Tnni2 (Mmu)
- nep-4 (Peptidase M13 C-terminal domain-containing protein): implicated via orthology, IEA based on Ecel1 (Mmu)
- adt-3 (Peptidase M12B domain-containing protein): implicated via orthology, IEA based on ADAMTS15 (Hsa)
- tni-4 (Troponin I 4): implicated via orthology, IEA based on Tnni2 (Mmu)
- pezo-1 (Piezo-type mechanosensitive ion channel component 1): implicated via orthology, IEA based on PIEZO2 (Hsa)
- tni-1 (Troponin I 1): implicated via orthology, IEA based on Tnni2 (Mmu)
- lev-11 (Levamisole resistant protein 11;Tropomyosin;Tropomyosin isoforms a/b/d/f;Tropomyosin isoforms c/e): implicated via orthology, IEA based on TPM2 (Hsa)
- myo-1 (Myosin-1): implicated via orthology, IEA based on Mhc (Dme)
- unc-54 (Myosin-4): implicated via orthology, IEA based on Mhc (Dme), smyhc1 (Dre)
- myo-2 (Myosin-2): implicated via orthology, IEA based on Mhc (Dme), smyhc1 (Dre)
- nep-9 (Neprilysin): implicated via orthology, IEA based on Ecel1 (Mmu)
- nep-24 (NEPrilysin metallopeptidase family): implicated via orthology, IEA based on Ecel1 (Mmu)
- mua-3 (Transmembrane cell adhesion receptor mua-3): implicated via orthology, IEA based on Fbn2 (Mmu)
- nep-21 (Neprilysin-2;Neprilysin-21): implicated via orthology, IEA based on Ecel1 (Mmu)
- F11E6.8 (Protein kinase domain-containing protein;Serine-threonine/tyrosine-protein kinase catalytic domain-containing protein): implicated via orthology, IEA based on MET (Hsa)
- myo-5 (MYOsin heavy chain structural genes): implicated via orthology, IEA based on Mhc (Dme), smyhc1 (Dre)
- nep-26 (Neprilysin): implicated via orthology, IEA based on Ecel1 (Mmu)

Further genes annotated to more specific terms (8):
gex-2, mlc-1, mlc-2, mup-2, tnt-2, tnt-3, tnt-4, uba-1

Identifier: DOID:0050646
Synonyms: distal arthrogryposis multiplex congenita
Parent terms: is a arthrogryposis multiplex congenita; is a muscle tissue disease
Child terms with annotated genes: distal arthrogryposis type 5D (4); congenital contractural arachnodactyly (1); distal arthrogryposis type 1 (8); distal arthrogryposis type 7 (4); Freeman-Sheldon syndrome (5); distal arthrogryposis type 3 (1); distal arthrogryposis type 5 (1); Schaaf-Yang syndrome (1); X-linked spinal muscular atrophy 2 (1); Distal Arthrogryposis Type 2 (14)
